Disease: myopathy with myalgia, increased serum creatine kinase, and with or without episodic rhabdomyolysis 1
Species: Xenopus tropicalis
Database: Alliance of Genome Resources disease annotations
Description: A muscular disease characterized by the onset of muscle cramping and stiffness on exertion in infancy or early childhood, although later (even adult) onset has also been reported that has material basis in homozygous or compound heterozygous mutation in the MLIP gene on chromosome 6p12.
Identifier: DOID:0061183
Synonyms: MMCKR1
Parent terms: is a autosomal recessive disease; is a Myopathy with myalgia, increased serum creatine kinase, and with or without episodic rhabdomyolysis
Evidence codes: IEA electronic annotation

Associated genes (1):
- mlip (muscular LMNA-interacting protein): implicated via orthology, IEA based on MLIP (Hsa)
